# RPS20

Organism: Homo sapiens
Source: Harmonizome dataset Pathway Commons Protein-Protein Interactions
Set type: interacting protein
Association: protein-protein associations from low-throughput or high-throughput protein-protein interaction data
Measurement: association by data aggregation

ribosomal protein S20. Ribosomes, the organelles that catalyze protein synthesis, consist of a small 40S subunit and a large 60S subunit. Together these subunits are composed of 4 RNA species and approximately 80 structurally distinct proteins. This gene encodes a ribosomal protein that is a component of the 40S subunit. The protein belongs to the S10P family of ribosomal proteins. It is located in the cytoplasm. This gene is co-transcribed with the small nucleolar RNA gene U54, which is located in its second intron. As is typical for genes encoding ribosomal proteins, there are multiple processed pseudogenes of this gene dispersed through the genome. Two transcript variants encoding different isoforms have been identified for this gene. [provided by RefSeq, Apr 2009] (NCBI Entrez Gene Database, 6224)

Genes (1626):
AAK1, AAMP, AARS1, ABCC5, ABCD3, ABCE1, ABLIM1, ABLIM3, ACACA, ACADM, ACAT1, ACLY, ACO2, ACOT8, ACOX1, ACP1, ACSL5, ACSM3, ACTA1, ACTA2, ACTB, ACTBL2, ACTC1, ACTG1, ACTG2,
ACTL6A, ACTN1, ACTN4, ACTR1B, ACTR2, ACTR3, ADAMTSL4, ADAR, AFDN, AFG3L2, AGL, AGO1, AGO2, AGO3, AGRN, AHCY, AHNAK, AHSA1, AIFM1, AIMP1, AIMP2, AK2, AKAP8, AKR7A2, ALB,
ALDH18A1, ALDH1B1, ALDH2, ALDH3A2, ALDH8A1, ALDH9A1, ALDOA, ALDOC, ALKBH7, ALYREF, AMPD1, ANAPC1, ANK2, ANKFY1, ANKHD1, ANKRD17, ANP32A, ANP32B, ANXA1, ANXA2, ANXA4, ANXA6, ANXA7, AP1G2, AP2A1,
AP2B1, AP2M1, AP2S1, AP3B1, APOB, APOBEC3B, APOE, APP, APRT, ARCN1, ARF1, ARF5, ARFGEF2, ARG1, ARHGEF4, ARL2, ARNT, ARPC1A, ARPC2, ARPC3, ARPC4, ARPC5, ARSB, ASAH1, ATAD3A,
ATAD3C, ATG16L1, ATG3, ATG4A, ATG4B, ATG7, ATP1A1, ATP1A2, ATP1A3, ATP2A2, ATP5F1A, ATP5F1B, ATP5F1C, ATP5ME, ATP5MG, ATP5PO, ATP6V1G2, ATP9A, ATXN2L, AURKA, AURKB, AZGP1, AZI2, BAG4, BARD1,
BCAP31, BCAS2, BCKDHA, BCL2L2-PABPN1, BCLAF1, BEND5, BLVRB, BMP2K, BOLA2, BRI3BP, BRIX1, BUB3, BYSL, C18orf32, C1QBP, C8orf33, CACYBP, CAD, CALCOCO2, CALML5, CALR, CAMK1D, CAMK2D, CAMK2G, CAMKK2,
CAND1, CANX, CAPN1, CAPNS1, CAPRIN1, CAPZA1, CAPZB, CARM1, CAT, CAVIN1, CBL, CBLB, CBR1, CBR3, CBS, CBX3, CCAR1, CCM2L, CCNT1, CCT2, CCT3, CCT4, CCT5, CCT6A, CCT7,
CCT8, CD2AP, CD59, CDC5L, CDK1, CDK2, CDK3, CDK4, CDKN2B, CDSN, CFL1, CFL2, CHCHD2, CHCHD3, CHD4, CHLSN, CHMP2A, CHMP4B, CHTOP, CIRBP, CIZ1, CKAP4, CKAP5, CKB, CLIC1,
CLINT1, CLNS1A, CLTA, CLTC, CLTCL1, CMAS, CNBP, CNN3, CNOT1, CNP, COA6, COASY, COG4, COL8A1, COPA, COPB1, COPB2, COPE, COPG2, COPS5, COPS6, COQ8A, CORO1B, CORO1C, COX6C,
COXFA4, CPAP, CPSF1, CPSF6, CPSF7, CRKL, CSE1L, CSNK1A1, CSNK2A1, CSNK2A2, CSNK2B, CSTA, CSTB, CTPS1, CTSA, CTSD, CTSH, CTTN, CUL1, CUL2, CUL3, CUL4A, CUL4B, CUL5, CUL9,
CYCS, CYFIP1, CYFIP2, CYP2C8, CYP4Z2P, DAP3, DAPK3, DARS1, DAZAP1, DBN1, DCAF1, DCD, DDA1, DDB1, DDOST, DDR1, DDX1, DDX17, DDX18, DDX20, DDX21, DDX24, DDX27, DDX39B, DDX3X,
DDX41, DDX42, DDX5, DDX50, DDX54, DDX6, DECR1, DEK, DENND3, DGAT2L7P, DHCR7, DHX15, DHX16, DHX30, DHX36, DHX38, DHX57, DHX8, DHX9, DIAPH1, DICER1, DIS3, DKC1, DLAT, DLD,
DLST, DNAAF4, DNAH2, DNAJA1, DNAJA2, DNAJB1, DNAJB11, DNAJC10, DNAJC13, DNAJC7, DNM2, DNMT1, DOCK7, DOK1, DOK7, DPF2, DPM3, DRG1, DSC1, DSC2, DSG1, DSG4, DSP, DST, DUT,
DYNC1H1, DYNC1I2, DYNC1LI1, DYNC1LI2, DYNC2H1, DYNLL1, E2F1, EBNA1BP2, ECH1, ECPAS, ECT2, EDC4, EEA1, EEF1A1, EEF1A1P5, EEF1A2, EEF1B2, EEF1D, EEF1G, EEF2, EFTUD2, EGFR, EIF1AX, EIF2A, EIF2AK2,
EIF2B4, EIF2S1, EIF3A, EIF3B, EIF3C, EIF3CL, EIF3D, EIF3E, EIF3F, EIF3G, EIF3H, EIF3I, EIF3K, EIF3L, EIF3M, EIF4A1, EIF4A3, EIF4B, EIF4E, EIF4EBP3, EIF4G1, EIF4G2, EIF4G3, EIF4H, EIF5,
EIF5A, EIF5A2, EIF6, ELAVL1, EMD, EMG1, ENO1, ENO2, EP400, EPB41L5, EPDR1, EPN1, EPPK1, EPRS1, EPS15, EPS15L1, ERCC4, ERH, ERLIN1, ESD, ESR1, ESR2, ESYT1, ETF1, EWSR1,
EXOSC1, EXOSC10, EXOSC2, EXOSC3, EXOSC4, EXOSC9, EZR, F7, F8, FAF1, FAM120A, FAM151B, FAM91A1, FARSA, FARSB, FASN, FAU, FBL, FBXO22, FBXO6, FER, FERMT3, FKBP4, FLCN, FLG,
FLG2, FLII, FLNA, FLNB, FLNC, FLOT1, FMR1, FN1, FNIP1, FNTA, FOXK1, FOXK2, FSCN1, FTO, FTSJ3, FUBP1, FUBP3, FUS, FXR1, FYCO1, G3BP1, G3BP2, GABARAP, GABARAPL1, GABARAPL2,
GAK, GALK1, GANAB, GAPDH, GAPDHS, GAR1, GARS1, GART, GCN1, GEMIN4, GEMIN5, GFAP, GGH, GLA, GLO1, GLRX3, GLYR1, GM2A, GMDS, GMFB, GMPPA, GMPS, GNAI3, GNB1, GNB1L,
GNB2, GNB4, GNL2, GNL3, GOLGA2, GOLGA7, GOLGB1, GP1BB, GPC4, GPC6, GPI, GPRC5A, GRB2, GRPEL1, GRSF1, GRWD1, GSK3A, GSK3B, GSN, GSTK1, GSTM1, GSTM3, GSTP1, GTF2B, GTF2I,
GTF3C3, GTPBP4, GUCY2F, GYG1, GYS1, H1-0, H1-1, H1-10, H1-2, H1-3, H1-4, H2AC12, H2AC13, H2AC14, H2AC19, H2AC20, H2AC25, H2AC4, H2AC6, H2AC7, H2AJ, H2AX, H2AZ2, H2BC11, H2BC12,
H2BC12L, H2BC13, H2BC14, H2BC15, H2BC17, H2BC18, H2BC21, H2BC26, H2BC3, H2BC5, H2BC7, H2BC9, H3-3A, H3-4, H3C15, H3C2, H4C6, HACD3, HADHA, HADHB, HARS1, HAT1, HBA2, HBE1, HBG1,
HBG2, HBZ, HDAC1, HDAC2, HDAC6, HEATR1, HEBP1, HELLS, HERC2, HERC5, HIP1, HIP1R, HK1, HK2, HLA-B, HMGA1, HMGB1, HMGB2, HNF4A, HNRNPA0, HNRNPA1, HNRNPA1L2, HNRNPA2B1, HNRNPA3, HNRNPAB,
HNRNPC, HNRNPCL1, HNRNPD, HNRNPDL, HNRNPF, HNRNPH1, HNRNPH2, HNRNPH3, HNRNPK, HNRNPL, HNRNPM, HNRNPR, HNRNPU, HNRNPUL1, HNRNPUL2, HP1BP3, HPRT1, HRNR, HSD17B10, HSD17B4, HSDL2, HSP90AA1, HSP90AA2P, HSP90AB1, HSP90AB2P,
HSP90B1, HSPA1B, HSPA1L, HSPA4, HSPA4L, HSPA5, HSPA6, HSPA7, HSPA8, HSPA9, HSPB1, HSPD1, HSPE1, HSPH1, HTATSF1, HTRA1, HUWE1, HYOU1, IARS1, IDS, IGF2BP1, IGF2BP2, IGF2BP3, IGF2R, IGHA1,
IGHG1, IGHG2, IGHM, IGKC, IGKV1-5, IKBKE, IKBKG, IL25, IL7R, ILF2, ILF3, IMMT, IMPDH2, INPPL1, INTS1, IPO4, IPO5, IPO7, IPO8, IPO9, IQCB1, IQGAP1, IQGAP2, IQGAP3, IQSEC1,
IRGQ, IRS4, IST1, ITCH, ITGA4, ITGA5, ITGB4, ITPR3, ITSN2, JUP, KARS1, KBTBD6, KCNH2, KDM1A, KEAP1, KHDRBS1, KHSRP, KIDINS220, KIF2A, KIF2C, KLB, KLHL12, KPNA2, KPNB1, KRT1,
KRT10, KRT13, KRT14, KRT15, KRT16, KRT17, KRT18, KRT19, KRT2, KRT24, KRT27, KRT3, KRT31, KRT33B, KRT35, KRT4, KRT5, KRT6A, KRT6B, KRT6C, KRT7, KRT71, KRT73, KRT75, KRT76,
KRT77, KRT78, KRT8, KRT80, KRT82, KRT85, KRT9, KTN1, KYAT3, LACTB, LAMB2, LANCL1, LARP1, LARP4, LARP4B, LARS1, LAS1L, LBR, LDHA, LDHAL6A, LDHB, LETM2, LGALS1, LGALS3BP, LGALS7B,
LGMN, LIMA1, LIN7A, LLGL1, LMNA, LMNB1, LMO7, LONP1, LRPPRC, LRRC15, LRRC4, LRRC47, LRRC59, LRRFIP2, LRRK2, LSM2, LSM3, LTV1, LUC7L2, LUC7L3, LUZP1, LUZP2, LYAR, LYPLA1, LYPLA2,
LYZ, MACF1, MACROD1, MACROH2A1, MAGED2, MAMDC2, MAP1A, MAP1B, MAP1LC3A, MAP1LC3B, MAP1S, MAP3K11, MAP3K14, MAP4, MAP7D1, MAPK1, MAPK14, MAPK8, MAPRE1, MARK1, MARK2, MARK3, MARK4, MARS1, MAT2A,
MATR3, MAX, MBNL1, MCCC1, MCCC2, MCM2, MCM3, MCM4, MCM5, MCM7, MDH2, MDM2, MDM4, MDN1, MED17, MED30, MED4, MELK, MEMO1, MET, MIDEAS, MIF, MKI67, MLEC, MMP2,
MMS19, MOGS, MOV10, MPHOSPH6, MPP2, MPRIP, MRE11, MRPL12, MRPL14, MRPL17, MRPL19, MRPL23, MRPL43, MRPS11, MRPS14, MRPS15, MRPS17, MRPS2, MRPS22, MRPS23, MRPS27, MRPS28, MRPS31, MRPS35, MRPS6,
MRPS9, MRTO4, MSH2, MSH5, MSH6, MTAP, MTDH, MTHFD1, MTHFD1L, MTHFD2, MTPN, MTREX, MVP, MYBBP1A, MYC, MYCBP, MYCBP2, MYH10, MYH14, MYH9, MYL1, MYL12A, MYL6, MYLK2, MYO18A,
MYO1A, MYO1B, MYO1C, MYO1D, MYO3B, MYO6, NAA15, NAA38, NACA, NAE1, NAP1L1, NAP1L4, NAPA, NASP, NAT1, NAT10, NBR1, NCBP1, NCLN, NCOA3, NCOA5, NCOA7, NCOR1, NDRG1, NDUFA2,
NDUFB4, NDUFS1, NDUFS3, NEDD4, NEDD8, NEK1, NEK9, NEXN, NFKB1, NIF3L1, NIP7, NIPSNAP1, NIPSNAP2, NKRF, NME1, NOC3L, NOM1, NOMO2, NONO, NOP2, NOP56, NOP58, NPM1, NQO1, NQO2,
NRAS, NRIP1, NSMAF, NSUN2, NTPCR, NUAK1, NUCLEOLIN, NUDC, NUDT1, NUDT16L1, NUDT21, NUMA1, NUP107, NUP133, NUP153, NUP155, NUP160, NUP188, NUP210, NUP214, NUP88, NUP93, NXF1, OAT, OBSL1,
OTOP2, OXA1L, P4HB, PABPC1, PABPC4, PABPC5, PABPN1, PACS1, PAFAH1B3, PAICS, PAIP2, PALS2, PARP1, PAWR, PAXIP1, PCBD1, PCBP1, PCBP2, PCCA, PCCB, PCM1, PCMT1, PCNA, PDCD10, PDCD6,
PDCD6IP, PDHA1, PDHB, PDIA3, PDIA4, PDIA6, PDLIM7, PDPK1, PDXK, PEBP1, PEF1, PELP1, PES1, PFDN2, PFKL, PFKP, PFN1, PFN2, PGAM2, PGAM5, PGGT1B, PGK1, PGM3, PGRMC1, PHB1,
PHB2, PHF5A, PHGDH, PI4KA, PIAS1, PIAS2, PICALM, PIGK, PIK3CA, PIK3R2, PIM1, PIN1, PIP, PKM, PKN1, PKN2, PKP1, PLA2G7, PLEC, PLEKHO1, PLOD1, PLOD3, PLRG1, PLS3, PMVK,
PNO1, PNP, POF1B, POFUT2, POLD1, POLDIP2, POLR1A, POLR1C, POLR2A, POLR2C, POLR2E, POLR2H, POP1, POTEE, POTEF, PPA1, PPIA, PPID, PPIH, PPIL1, PPL, PPP1CA, PPP1CB, PPP1CC, PPP1R12A,
PPP1R9B, PPP2CA, PPP2R1A, PPP2R2B, PPP3CA, PPP3CB, PPP6R3, PPT1, PRDX1, PRDX2, PRDX3, PRDX4, PRDX6, PRH2, PRKAA1, PRKAA2, PRKAB1, PRKAB2, PRKACA, PRKAG1, PRKAG2, PRKAR2A, PRKCA, PRKCD, PRKCI,
PRKCSH, PRKCZ, PRKDC, PRKN, PRKRA, PRMT1, PRMT5, PRP4K, PRPF19, PRPF3, PRPF38B, PRPF39, PRPF4, PRPF6, PRPF8, PRPH, PRRC2C, PSIP1, PSMA1, PSMA2, PSMA4, PSMA6, PSMA7, PSMB1, PSMB2,
PSMB4, PSMB5, PSMC1, PSMC2, PSMC3, PSMC4, PSMC5, PSMC6, PSMD1, PSMD11, PSMD12, PSMD13, PSMD2, PSMD3, PSMD4, PSMD5, PSMD6, PSMD9, PSME3, PSPC1, PTBP1, PTCD3, PTGES3, PTGS2, PTK2B,
PTPN11, PTPN23, PUF60, PUM1, PURA, PWP1, PYCR1, PYGB, PYGL, PYM1, QARS, QKI, QPCT, RAB10, RAB11FIP5, RAB15, RAB1A, RAB33B, RAB35, RAB39A, RAB3GAP2, RAB7A, RABAC1, RAC1, RAC2,
RACGAP1, RACK1, RAD21, RAD50, RAE1, RAI14, RALY, RAN, RANBP1, RANBP2, RANBP6, RANGAP1, RAP1B, RAP2B, RARS1, RASSF1, RASSF5, RAVER1, RBBP4, RBBP6, RBBP7, RBM10, RBM12B, RBM14, RBM15,
RBM15B, RBM22, RBM28, RBM3, RBM34, RBM39, RBM4, RBM4B, RBMX, RBMXL2, RCBTB1, RCC1, RCC2, RCN2, RDX, REEP6, RFC1, RFC2, RFC4, RFC5, RNMT, RNPS1, RO60, RPA1, RPF2,
RPL10, RPL10A, RPL10L, RPL11, RPL12, RPL13, RPL13A, RPL13AP3, RPL14, RPL15, RPL17, RPL18, RPL18A, RPL19, RPL21, RPL22, RPL23, RPL23A, RPL24, RPL26, RPL26L1, RPL27, RPL27A, RPL28, RPL29,
RPL3, RPL30, RPL31, RPL32, RPL34, RPL35, RPL35A, RPL36, RPL36A, RPL36AL, RPL37A, RPL38, RPL4, RPL5, RPL6, RPL7, RPL7A, RPL7L1, RPL8, RPLP0, RPLP0P6, RPLP1, RPLP2, RPN1, RPN2,
RPS10, RPS11, RPS12, RPS13, RPS14, RPS15A, RPS16, RPS17, RPS18, RPS19, RPS2, RPS21, RPS23, RPS24, RPS25, RPS26, RPS27, RPS27L, RPS28, RPS29, RPS3, RPS3A, RPS4X, RPS4Y1, RPS5,
RPS6, RPS6KA1, RPS6KA3, RPS6KA4, RPS6KA6, RPS7, RPS8, RPS9, RPSA, RPTN, RRBP1, RRP1, RRP12, RRS1, RSL1D1, RTCB, RTRAF, RUVBL1, RUVBL2, S100A11, S100A16, S100A6, S100A7, S100A8, S100A9,
SACK1H, SAFB, SAFB2, SAMHD1, SAR1B, SARS1, SART3, SCAP, SCIN, SCN1A, SCRIB, SCYL2, SDCBP, SDHA, SDHB, SEC11A, SEC11C, SEC23A, SEC23B, SEC24A, SEC24B, SEC24C, SEC31A, SEC61A1, SENP3,
SEPTIN7, SERBP1, SERPINB12, SERPINB13, SERPINB2, SERPINB3, SERPINB4, SERPINH1, SET, SF1, SF3A1, SF3B1, SF3B2, SF3B3, SF3B4, SFN, SFPQ, SFXN1, SGPL1, SHC1, SHMT1, SHMT2, SHOC2, SIK2, SIK3,
SKIC3, SKIC8, SLC16A1, SLC25A1, SLC25A11, SLC25A13, SLC25A22, SLC25A3, SLC25A4, SLC25A5, SLC25A6, SLC2A1, SLC7A9, SLFN5, SLIRP, SLK, SMAD6, SMAP1, SMARCA4, SMARCA5, SMARCB1, SMARCC1, SMARCC2, SMC1A, SMC2,
SMC4, SMCHD1, SMU1, SMURF1, SMURF2, SND1, SNRNP200, SNRNP27, SNRNP40, SNRNP70, SNRPA, SNRPA1, SNRPB, SNRPB2, SNRPC, SNRPD1, SNRPD2, SNRPD3, SNRPE, SNRPF, SNRPG, SNX3, SOS1, SPCS1, SPCS2,
SPCS3, SPECC1, SPECC1L, SPR, SPTAN1, SPTBN1, SPTLC1, SQSTM1, SRI, SRM, SRP14, SRP9, SRPK1, SRPK2, SRPX, SRRM1, SRRM2, SRRT, SRSF1, SRSF10, SRSF11, SRSF2, SRSF3, SRSF4, SRSF5,
SRSF6, SRSF7, SRSF9, SSB, SSBP1, SSR4, SSRP1, STAT5B, STAU1, STBD1, STIP1, STK10, STK3, STK33, STK4, STMN1, STOM, STOML2, STON2, STRAP, STRBP, SUB1, SUMO3, SUN2, SUPT16H,
SUPT4H1, SURF4, SVIL, SYK, SYNCRIP, SYNE1, SYNPO, TAB1, TAF1, TAF15, TAGLN2, TANK, TAOK2, TARBP2, TARDBP, TARS1, TBC1D15, TBC1D2B, TBK1, TBKBP1, TBL2, TCEAL1, TCERG1, TCOF1, TCP1,
TECR, TEFM, TENM3, TEX10, TF, TFAM, TFG, TFRC, TGM1, TGM3, THOC1, THOC2, THOC6, THRAP3, TIA1, TIAL1, TICAM2, TIMM50, TMC1, TMED1, TMED10, TMED2, TMED7, TMED9, TMEM160,
TMEM33, TMOD3, TMPO, TNIK, TNK1, TNK2, TNPO1, TNRC6B, TOMM34, TOP1, TOP2A, TOP2B, TOR1AIP1, TP53, TP53BP1, TPI1, TPM1, TPM2, TPR, TRA2A, TRAP1, TRIM11, TRIM21, TRIM24, TRIM28,
TRIM41, TRIM45, TRIP12, TSLIG3A, TSR1, TSR2, TTBK2, TTC9C, TTLL12, TTN, TUBA1A, TUBA1B, TUBA1C, TUBA3C, TUBA4A, TUBB, TUBB1, TUBB2A, TUBB3, TUBB4B, TUBB6, TUBG1, TUBGCP2, TUFM, TUT4,
TXN, TYMS, U2AF1, U2AF2, U2SURP, UACA, UBA5, UBA52, UBAP2L, UBB, UBC, UBD, UBE2L3, UBE2M, UBE2NL, UBE2O, UBE3C, UBL4A, UBL5, UBR4, UBR5, UBTF, UCK2, UGDH, ULK3,
UNC45A, UNC80, UPF1, USP11, USP34, USP7, USP9X, UTP14A, UTP18, UTP3, UTRN, VAMP8, VAPA, VARS1, VASP, VAV2, VAV3, VCAM1, VCL, VCP, VDAC1, VDAC2, VIM, VPS35, VPS4A,
VSIG8, VTA1, VTN, WASF1, WASF2, WBP2, WDFY3, WDR1, WDR11, WDR36, WDR45B, WDR48, WDR5, WDR62, WDR77, WWP1, WWP2, XPNPEP3, XPO1, XPO5, XRCC5, XRCC6, XRN2, YAE1, YARS1,
YBEY, YBX1, YBX3, YES1, YLPM1, YME1L1, YTHDC2, YTHDF2, YWHAB, YWHAE, YWHAG, YWHAH, YWHAQ, YWHAZ, ZC3H4, ZC3HAV1, ZC3HAV1L, ZCCHC8, ZNF207, ZNF326, ZNF346, ZNF510, ZNF638, ZNHIT3, ZRANB2,
ZYX

Link: http://www.ncbi.nlm.nih.gov/gene/6224
